Organism: Homo sapiens
Source: TransmiR v3, ChIP-seq

Level 1: binding at a predicted promoter (1):
hsa-mir-12136

Level 2: binding at a promoter supported by high-throughput data (2):
hsa-mir-4461, hsa-mir-4485

Transcription factor: BRF2 (BRF2 general transcription factor IIIB subunit)
